Set: X-linked spondyloepimetaphyseal dysplasia ORPHA:93349
Species: Homo sapiens
Database: Enrichr library Orphanet Augmented 2021
Set type: genes associated with a disease
Resource: http://www.orphadata.org/

Genes (101):
FIBIN, BGN, GJA1, DPT, FRZB, CRYAB, SSC5D, MXRA5, CCN4, DKK3, TEK, PHLDB1, JCAD, COL6A1, RHOJ, HSPB6, FAP, IGFBP5, LAMA4, DENND2B, CDH11, MFAP4, KDR, PDZRN3, SVEP1,
SOD3, ADAMTSL1, FBN1, ELN, COL14A1, EFEMP2, TMEM47, PRRX1, NNMT, PDGFRB, OLFML3, COL5A1, COL4A1, LUM, FNDC1, COL5A2, RASL12, FBXL7, COL1A2, LHFPL6, EFEMP1, THY1, EDNRA, SLIT3, COL12A1,
FN1, RAMP2, COL3A1, C1S, PCDH18, THBS2, TIMP3, ANTXR1, ADGRL4, FMOD, SULF1, CLEC14A, LAMB1, FBLN2, ROBO4, C1QTNF5, SPARC, LMOD1, ADAMTS2, MEDAG, PARVA, ADAM33, POSTN, MRGPRF, ANGPTL2,
ISLR, CXCL12, DDR2, CCN2, PLSCR4, EHD2, HTRA1, MMP2, PAMR1, COL1A1, EFS, NFATC4, PLPP3, COL4A2, PDGFRA, FSTL1, C1QTNF1, CALD1, PODN, DCN, COL16A1, AEBP1, COL6A3, C1R, LDB2,
TNS2
